Organism: Homo sapiens
Source: Harmonizome dataset GeneRIF Biological Term Annotations
Set type: biological term
Association: gene-biological term associations from literature-supported statements describing functions of genes
Measurement: association by literature curation

Genes (58):
- ALDH1A1 (aldehyde dehydrogenase 1 family member A1)
- BIRC5 (baculoviral IAP repeat containing 5)
- CA9 (carbonic anhydrase 9)
- CCND1 (cyclin D1)
- CD83 (CD83 molecule)
- CDC25B (cell division cycle 25B)
- CDC25C (cell division cycle 25C)
- CDH1 (cadherin 1)
- CDKN1B (cyclin dependent kinase inhibitor 1B)
- CDKN1C (cyclin dependent kinase inhibitor 1C)
- CDKN2A (cyclin dependent kinase inhibitor 2A)
- CDKN2B (cyclin dependent kinase inhibitor 2B)
- CRP (C-reactive protein)
- CTNNB1 (catenin beta 1)
- CXCR4 (C-X-C motif chemokine receptor 4)
- DAPK1 (death associated protein kinase 1)
- DCN (decorin)
- EDNRB (endothelin receptor type B)
- EGFR (epidermal growth factor receptor)
- ESR1 (estrogen receptor 1)
- ESR2 (estrogen receptor 2)
- H2AX (H2A.X variant histone)
- HIF1A (hypoxia inducible factor 1 subunit alpha)
- IDO1 (indoleamine 2,3-dioxygenase 1)
- IL1B (interleukin 1 beta)
- IL2 (interleukin 2)
- KIT (KIT proto-oncogene, receptor tyrosine kinase)
- LGALS1 (galectin 1)
- MBL2 (mannose binding lectin 2)
- MIR100 (microRNA 100)
- MIR155 (microRNA 155)
- MIR19A (microRNA 19a)
- MIR223 (microRNA 223)
- MKI67 (marker of proliferation Ki-67)
- MLH1 (mutL homolog 1)
- MMP2 (matrix metallopeptidase 2)
- MMP9 (matrix metallopeptidase 9)
- MSH2 (mutS homolog 2)
- NLRP3 (NLR family pyrin domain containing 3)
- PTGS1 (prostaglandin-endoperoxide synthase 1)
- PTGS2 (prostaglandin-endoperoxide synthase 2)
- RPS6 (ribosomal protein S6)
- SFN (stratifin)
- SLC2A1 (solute carrier family 2 member 1)
- SOX2 (SRY-box transcription factor 2)
- TERT (telomerase reverse transcriptase)
- TGFB1 (transforming growth factor beta 1)
- TIMP1 (TIMP metallopeptidase inhibitor 1)
- TIMP2 (TIMP metallopeptidase inhibitor 2)
- TNC (tenascin C)
- TOP2A (DNA topoisomerase II alpha)
- TP53 (tumor protein p53)
- TP63 (tumor protein p63)
- VDR (vitamin D receptor)
- VEGFA (vascular endothelial growth factor A)
- WEE1 (WEE1 G2 checkpoint kinase)
- YWHAB (tyrosine 3-monooxygenase/tryptophan 5-monooxygenase activation protein beta)
- YWHAE (tyrosine 3-monooxygenase/tryptophan 5-monooxygenase activation protein epsilon)

Set: vulvar
